# basal ganglia calcification, idiopathic, 10, autosomal recessive

Organism: Homo sapiens
Source: GenCC gene-disease validity submissions

Genes (1):
- CMPK2 (cytidine/uridine monophosphate kinase 2): limited (autosomal recessive, Ambry Genetics)

Identifier: MONDO:0975875
